Signature: Intestine_Vecchi07_369genes
Species: Homo sapiens
Database: GeneSigDB
Description: Supplementary Table 6. 369 probe sets AGC specific
Tissue: Intestine
Study organism: Human
Platform: affy_U133A
Source paper: PMID 17297478, SuppTable61

Genes (275):
ABCG2, ABCG5, ABHD13, ACTL8, ADAM12, ADAMTS12, ADH1C, ADRA2A, AK1, AKR1C2, AKR1C3, AKT3, ALDH3A1, ALDOB, ALOX5, AMIGO2, ANGPT2, ANOS1, ANTXR1, APOC1, ARFGEF3, ARL4C, ARX, ATP10B, AUTS2,
AXL, BCAT1, BCL2L15, BCL6, BGN, BICD1, BLNK, BLVRB, BTD, BTNL8, C3AR1, C6orf58, C9orf152, CA13, CA2, CALD1, CALML4, CAPN13, CAPN9, CAV2, CCDC88A, CCN4, CD163, CDC42EP5, CDH11,
CDH6, CDK14, CENPV, CEP170P1, CES2, CHAC2, CHCHD10, CHCHD5, CHST11, CKMT1A, CLDN15, CLDN18, CLDN23, CMTM3, COL10A1, COL11A1, COL12A1, COL15A1, COL1A2, COL3A1, COL4A1, COL5A2, COL8A1, COX8A, CPNE8,
CPS1, CRISPLD1, CST4, CTHRC1, CYB561D1, CYP1B1, CYSTM1, DAB2, DANCR, DDR2, DDT, DERL1, DHRS11, DOT1L, DSE, EDNRA, EGFL6, EPHA4, EPN3, ESM1, ETHE1, FAM3D, FAP, FARP1, FBN1,
FBXO32, FMO2, FN1, FNDC1, FRMD6, FSTL1, FXYD3, GATA4, GCNT1, GCNT3, GDAP1, GFPT2, GLIS2, GMDS, GNB4, GOLM1, GOT1, GP2, GPA33, GPC6, GPNMB, GSDMB, GSDME, GUCY1A1, GXYLT2,
HAVCR2, HBA1, HBB, HEPACAM2, HES2, HEY1, HGD, HLA-DQB1, HSD17B2, IBSP, IFT57, IGF2BP3, IGFBP3, IL1RAP, IL24, IL6, INHBA, ISG20, ISM1, ITGBL1, JMY, KCNK10, LGALS4, LOX, LPCAT4,
LPL, LTBP2, MAFB, MAP3K4, MGP, MLPH, MMP11, MOXD1, MS4A8, MSR1, MTCL1, MUC1, MYH10, NAT1, NAT2, NDUFA7, NID2, NIPBL, NOX4, NR6A1, NREP, NT5E, NTM, NUAK1, NXN,
OCIAD1, ODAM, OTC, PCED1B, PDCD6, PDE3A, PGBD1, PIK3R5, PIP5K1B, PLA2G7, PLAAT2, PLAU, PLOD2, PLXDC2, POLD4, PRADC1, PRDM6, PRELID3B, PRELP, PRRX1, PRSS2, PRSS3, PTPRN2, QKI, RAB31,
RARRES1, RBMS1, REEP6, REG3A, REG4, RER1, RFFL, RGS8, RHPN2, RIMKLB, RP3-334F4.1, RPS27L, S100P, SALL4, SENP8, SEPTIN11, SERPINB1, SFMBT2, SFRP2, SFRP4, SLC1A3, SLC2A3, SLC4A4, SLC5A3, SLPI,
SMDT1, SNAI2, SNRNP25, SNX10, SOD2, SOHLH2, SPARC, SPATA20, SPOCK1, SPRED1, SSNA1, ST3GAL1, STARD10, STC2, SULF1, SULT1A1, SYBU, TAFA5, TFF2, TFF3, THBS1, THBS2, THBS4, TIAM1, TIMP3,
TLR2, TM4SF20, TMEM132A, TMEM45A, TMPRSS2, TNFAIP6, TPD52, TPRG1, TRIM6, TRPC1, TWIST1, U4, VCAN, VILL, VPS28, VSIG10L, VSIG2, WNK4, WNT2, WWTR1, XIST, ZBTB7B, ZNF423, ZNF532, ZNF638
